# random inactivation of X chromosome

Organism: Sus scrofa
Source: Gene Ontology annotations
Aspect: biological process
Evidence codes: IBA biological aspect of ancestor; IEA electronic annotation

Compensating for the two-fold variation in X-chromosome:autosome ratios between sexes by a global inactivation of all, or most of, the genes on either the paternal or maternal X-chromosome in the XX sex.

Genes annotated directly (5):
- LOC102165761 (heterogeneous nuclear ribonucleoprotein U): involved in, IEA
- HDAC3 (histone deacetylase 3): involved in, IEA
- RLIM (ring finger protein, LIM domain interacting): involved in, IBA; IEA
- A0A286ZL75: involved in, IBA
- CDYL (chromodomain Y like): involved in, IEA

Identifier: GO:0060816
Parent terms: is a dosage compensation by inactivation of X chromosome
